interleukin-16 binding (GO:0042011)
Homo sapiens, miEAA, GO Annotations indirect mature

microRNAs (26):
hsa-miR-4470, hsa-miR-769-3p, hsa-miR-450b-3p, hsa-miR-4695-5p, hsa-miR-3916, hsa-miR-638, hsa-miR-6859-5p, hsa-miR-5787, hsa-miR-4505, hsa-miR-6784-5p, hsa-miR-7843-3p, hsa-miR-4768-3p, hsa-miR-665, hsa-miR-5197-5p, hsa-miR-4732-5p, hsa-miR-4786-3p, hsa-miR-4713-3p, hsa-miR-181a-5p, hsa-miR-6832-5p, hsa-miR-3125, hsa-miR-6884-5p, hsa-miR-485-5p, hsa-miR-4731-5p, hsa-miR-3674, hsa-miR-6840-3p,
hsa-miR-877-5p
